Regulon: PUCHI binding targets
Species: Arabidopsis thaliana
Database: Plant Cistrome DAP-seq (O'Malley et al. 2016)
Family: AP2EREBP
Product: Integrase-type DNA-binding superfamily protein
GEO sample: GSM1925123
Assay: DAP-seq on native, methylated leaf genomic DNA
Peaks: 578
Target rule: peak summit from 1,000 bp upstream to 200 bp downstream of the gene start

Genes with a peak near their start (202):
2-Cys Prx B, AAE5, ABCB12, AFH14, AGP17, AGT2, AT1G04445, AT1G04590, AT1G04930, AT1G04945, AT1G11540, AT1G11630, AT1G11640, AT1G11930, AT1G13820, AT1G14345, AT1G14780, AT1G15810, AT1G16916, AT1G18680, AT1G19020, AT1G19025, AT1G23390, AT1G27880, AT1G42480,
AT1G47497, AT1G51370, AT1G55880, AT1G55890, AT1G56500, AT1G63980, AT1G66820, AT1G68200, AT1G70650, AT1G71850, AT1G72790, AT1G72800, AT1G73320, AT1G74330, AT1G75000, AT2G01010, AT2G01020, AT2G01021, AT2G01023, AT2G01480, AT2G02061, AT2G02370, AT2G04090, AT2G07200, AT2G14860,
AT2G15630, AT2G17442, AT2G25760, AT2G25800, AT2G28270, AT2G33550, AT2G35920, AT2G39280, AT2G41225, AT2G41760, AT2G45315, AT2G48080, AT3G01705, AT3G02740, AT3G04650, AT3G05570, AT3G07910, AT3G10030, AT3G13674, AT3G13677, AT3G15780, AT3G18230, AT3G18930, AT3G19508, AT3G19630,
AT3G21215, AT3G23940, AT3G26147, AT3G26350, AT3G28330, AT3G29300, AT3G41761, AT3G41762, AT3G41979, AT3G44140, AT3G45770, AT3G48800, AT3G48810, AT3G50790, AT3G52610, AT3G54250, AT3G54630, AT3G55680, AT3G55690, AT3G58110, AT3G60200, AT3G61825, AT4G02370, AT4G03100, AT4G04925,
AT4G07950, AT4G11870, AT4G26310, AT5G01780, AT5G03460, AT5G05370, AT5G05480, AT5G06280, AT5G10340, AT5G10700, AT5G10710, AT5G13845, AT5G14720, AT5G15070, AT5G16340, AT5G16375, AT5G16860, AT5G17070, AT5G22070, AT5G25800, AT5G43245, AT5G44540, AT5G49138, AT5G49555, AT5G52550,
AT5G52552, AT5G53850, AT5G55060, AT5G55580, AT5G60460, AT5G61490, AT5G62650, AT5G64320, AT5G67010, AT5G67020, ATGP4, ATSTE14B, B73, BSK1, CCR1, CHX14, COL5, CRK39, CRR6, CXIP4, emb2737, ENODL17, ENODL19, ETP1, EXO84B,
GEK1, GLYI8, GNL1, GSL1, HKL3, ISPF, KAT3, KRP2, LBD11, LBD4, LRX3, MAPKKK18, MBF1C, MED22B, MEF20, MGT4, MIR777, MKK5, MSH7, NACA3, NDL1, NET3C, NTRA, NTRB, OTP43,
PDIL5-1, PDS1, PEX13, PGP1, Phox4, PHT4;1, PLL3, PME3, PP2-B10, PTP1, RSW10, SHW1, SK13, SK20, SYN1, SYNC3, TERT, TET12, Tic20-I, TIM44-1, TRM25, TRXF1, UDG4, VPS35C, WRKY66,
XIA, XXT4
